pbp
Homo sapiens, Harmonizome dataset GeneRIF Biological Term Annotations

Set type: biological term
Association: gene-biological term associations from literature-supported statements describing functions of genes
Measurement: association by literature curation

Genes (11):
AQP4, CREBBP, EP300, HPBP, MED1, NR1D1, PITX2, PPBP, RASSF1, TGS1, TH
